GO term: mismatched DNA binding
Species: Macaca mulatta
Database: Gene Ontology annotations
Description: Binding to a double-stranded DNA region containing one or more mismatches.
Identifier: GO:0030983
Synonyms: mispair binding; mispaired DNA binding
Parent terms: is a double-stranded DNA binding
Child terms with annotated genes: DNA insertion or deletion binding (5); guanine/thymine mispair binding (3); adenine/guanine mispair binding (1)
Aspect: molecular function
Evidence codes: IBA biological aspect of ancestor; IEA electronic annotation

Genes annotated directly (4):
- APTX (aprataxin): enables, IBA
- MSH2 (mutS homolog 2): enables, IEA | contributes to, IEA
- MSH3 (mutS homolog 3): enables, IEA | contributes to, IEA
- MSH6 (mutS homolog 6): enables, IEA | contributes to, IEA

Genes annotated directly: enables, IEA (7):
PMS1, MSH4, TDG, PMS2, MLH1, MLH3, MSH5

Further genes annotated to more specific terms (2):
MUTYH, PCNA
